Organism: Homo sapiens
Source: Enrichr library Jensen TISSUES
Set type: genes or proteins expressed in a tissue or cell type
Resource: http://tissues.jensenlab.org/

Genes (28):
UPK2, BMP4, WNT4, SLC12A3, SCIN, GDNF, PTPRN, TGFB1, MLH1, MSH6, HOXB7, STK10, TSHZ3, TAC1, MCU, CHRM4, MSH2, P2RX3, RNR4, UPK3A, RUSF1, KANTR, TBX18, XK, KRT7,
WNT11, PAX2, CHRM3

Set: Ureter
